Compound: PD181903
Species: Homo sapiens
Database: Probes & Drugs

Targets (5):
- CYP17A1 (cytochrome P450 family 17 subfamily A member 1): biochemical pActivity 6.65
- CYP11B2 (cytochrome P450 family 11 subfamily B member 2): biochemical pActivity 6.04; cellular pActivity 6.04
- CYP3A4 (cytochrome P450 family 3 subfamily A member 4): biochemical pActivity 5.82
- CYP11B1 (cytochrome P450 family 11 subfamily B member 1): biochemical pActivity 6.54; cellular pActivity 6.54
- CYP19A1 (cytochrome P450 family 19 subfamily A member 1): biochemical pActivity 5.55
